Relations of Homo sapiens XPNPEP3 in curated interaction databases, through Pathway Commons

XPNPEP3 interacts with ACBD3 (IntAct) [PMID 23572552]; AFG1L (BioGRID) [PMID 27499296]; ALYREF (BioGRID) [PMID 33961781]; ANLN (BioGRID) [PMID 31586073]; AUH (BioGRID) [PMID 35831314]; AURKB (BioGRID) [PMID 31586073]; BAG3 (BioGRID) [PMID 23824909]; BAP1 (BioGRID) [PMID 35446349]; BIRC7 (BioGRID) [PMID 33961781]; BMI1 (IntAct) [PMID 34316702]; BTRC (BioGRID) [PMID 36199071]; C1QBP (BioGRID) [PMID 27499296]; CFAP418 (IntAct/BioGRID) [PMID 27173435]; CFTR (IntAct/BioGRID) [PMID 17110338, 26618866, 29924966]; CHCHD2 (BioGRID) [PMID 27499296]; CHGA (BioGRID) [PMID 33961781]; CHMP4C (BioGRID) [PMID 31586073]; CLN5 (BioGRID) [PMID 33961781]; CLPP (BioGRID) [PMID 31056398, 32628020]; CST6 (BioGRID) [PMID 33961781]; CUL3 (IntAct/BioGRID) [PMID 21145461]; DNAAF1 (IntAct/BioGRID) [PMID 27173435]; DPH6 (BioGRID) [PMID 35831314]; DYRK2 (IntAct/BioGRID) [PMID 19287380, 32707033]; ECH1 (BioGRID) [PMID 27499296].
XPNPEP3 interacts with FGFR1 (IntAct/BioGRID) [PMID 34591642, 35384245]; FOLR1 (BioGRID) [PMID 34185411]; GAS2L1 (BioGRID) [PMID 33961781]; GCDH (BioGRID) [PMID 33961781]; GFAP (BioGRID) [PMID 33961781]; GGA1 (BioGRID) [PMID 35831314]; GLB1 (IntAct/BioGRID) [PMID 27173435]; HNF4A (BIND) [PMID 14988562]; HNRNPA1L2 (IntAct/BioGRID) [PMID 30021884]; HNRNPA2B1 (IntAct/BioGRID) [PMID 30021884]; HNRNPK (BioGRID) [PMID 33961781]; HNRNPL (BioGRID) [PMID 28611215]; IDE (BioGRID) [PMID 27499296]; IL31 (BioGRID) [PMID 33961781]; JUN (IntAct) [PMID 25609649]; KAZALD1 (BioGRID) [PMID 33961781]; KIF20A (BioGRID) [PMID 31586073]; KIF23 (BioGRID) [PMID 31586073]; LSMEM2 (BioGRID) [PMID 33961781]; MAIP1 (BioGRID) [PMID 27499296]; MAP1LC3B (IntAct) [PMID 20562859]; MRPL53 (BioGRID) [PMID 27499296]; MRPL57 (BioGRID) [PMID 27499296]; NARS2 (BioGRID) [PMID 35831314]; NES (BioGRID) [PMID 33961781].
XPNPEP3 interacts with NR3C1 (BioGRID) [PMID 35124280]; NT5DC2 (BioGRID) [PMID 27499296]; OBSL1 (BioGRID) [PMID 24711643]; PAK5 (BioGRID) [PMID 27499296]; POLDIP2 (BioGRID) [PMID 27499296]; PRC1 (BioGRID) [PMID 31586073]; PRKN (BioGRID) [PMID 35256949]; PRMT1 (BioGRID) [PMID 34728620]; PRPF8 (BioGRID) [PMID 28515276]; PYY (BioGRID) [PMID 33961781]; RELB (BioGRID) [PMID 27609421]; RELL1 (BioGRID) [PMID 33961781]; RIN3 (IntAct/BioGRID) [PMID 32552912]; ROR1 (IntAct/BioGRID) [PMID 35384245]; SEC16A (IntAct/BioGRID) [PMID 27173435]; SLC16A11 (IntAct) [PMID 28666119]; SOX2 (IntAct/BioGRID) [PMID 34591642, 34732716]; TCF25 (BioGRID) [PMID 33961781]; TNFRSF1B (IntAct/BioGRID) [PMID 14743216, 33961781]; TP53 (BioGRID) [PMID 33961781]; TRIM67 (BioGRID) [PMID 36215168]; UBR5 (BioGRID) [PMID 25833949]; VIM (IntAct/BioGRID) [PMID 26496610, 27173435, 33961781]; WHRN (IntAct/BioGRID) [PMID 27173435]; ZYG11B (IntAct/BioGRID) [PMID 27173435].
XPNPEP3 is in a complex with TNF (CORUM) [PMID 25609706]; TNFRSF1B (CORUM) [PMID 25609706].